Organism: Homo sapiens
Source: Probes & Drugs

Targets (4):
- BACOVA_02646: inhibitor; covalent
- AG111: inhibitor; covalent
- YIHQ: inhibitor; covalent
- AMY2: inhibitor; covalent

Compound: PD194106
